Organism: Homo sapiens
Source: MSigDB 2026.2.Hs, GO biological process

Members (13):
RAB3GAP1, SLC8A2, SYNGR1, SYP, RAB3A, PPFIA3, SHISA9, GRIK2, CLN3, SHISA8, SHISA6, SLC4A10, SYT4

Set: GOBP_REGULATION_OF_SHORT_TERM_NEURONAL_SYNAPTIC_PLASTICITY
regulation of short-term neuronal synaptic plasticity
Exact source: GO:0048172
